meningoencephalitis
Rattus norvegicus, Rat Genome Database disease ontology annotations

A central nervous system disease that involves encephalitis which occurs along with meningitis.

Identifier: DOID:10554
Synonyms: Cerebromeningitides; Cerebromeningitis; Encephalomeningitides; Encephalomeningitis; Meningoencephalitides
Parent terms: is a Central Nervous System Infections; is a Central Nervous System Viral Diseases; is a meningitis; is a encephalitis
Child terms with annotated genes: Lupus Vasculitis, Central Nervous System (4)
Evidence codes: IEP expression pattern; ISO sequence orthology

Genes annotated directly (3):
- Aif1 (allograft inflammatory factor 1): IEP PMID:16150122
- Cnp (2',3'-cyclic nucleotide 3' phosphodiesterase): ISO PMID:19592007
- Plat (plasminogen activator, tissue type): ISO from CTD PMID:1430592

Further genes annotated to more specific terms (4):
Fcgr3a, Ina, Itgam, Selp
